Organism: Pseudomonas aeruginosa PAO1
Source: Gene Ontology annotations
Aspect: molecular function
Evidence codes: IBA biological aspect of ancestor; IEA electronic annotation; ISS sequence or structural similarity

Genes annotated directly (4):
- lpdG: enables, IEA; IBA
- lpd3 (dihydrolipoamide dehydrogenase): enables, IEA; IBA
- lpdV: enables, IEA; ISS; IBA
- sth (soluble pyridine nucleotide transhydrogenase): enables, IBA

GO term: dihydrolipoyl dehydrogenase (NADH) activity
Catalysis of the reaction: N(6)-[(R)-dihydrolipoyl]-L-lysyl-[protein] + NAD+ = N(6)-[(R)-lipoyl]-L-lysyl-[protein] + NADH + H+.
Identifier: GO:0004148
Parent terms: is a oxidoreductase activity, acting on a sulfur group of donors, NAD(P) as acceptor
